Phenotype: Impaired renal tubular reabsorption of magnesium
Species: Homo sapiens
Database: Human Phenotype Ontology gene annotations
Description: Decreased renal tubular reabsorption of magnesium.
Identifier: HP:0033759
Parent terms: is a Abnormal renal tubular resorption

Genes with this phenotype in their diseases (1):
- CNNM2 (cyclin and CBS domain divalent metal cation transport mediator 2): renal hypomagnesemia 6 (OMIM:613882, 2/2)
